Organism: Homo sapiens
Source: Harmonizome dataset HMDB Metabolites of Enzymes
Set type: metabolite
Association: protein-metabolite associations by manual literature curation
Measurement: association by literature curation

Genes (120):
- UNC13B (unc-13 homolog B)
- PNLIP (pancreatic lipase)
- PRKCD (protein kinase C delta)
- TRPC7 (transient receptor potential cation channel subfamily C member 7)
- VAV3 (vav guanine nucleotide exchange factor 3)
- PNLIPRP3 (pancreatic lipase related protein 3)
- LIPF (lipase F, gastric type)
- CDC42BPA (CDC42 binding protein kinase alpha)
- KSR1 (kinase suppressor of ras 1)
- PNLIPRP1 (pancreatic lipase related protein 1)
- CDS1 (CDP-diacylglycerol synthase 1)
- PLCD4 (phospholipase C delta 4)
- LIPG (lipase G, endothelial type)
- LIPC (lipase C, hepatic type)
- PRKCG (protein kinase C gamma)
- ARHGAP29 (Rho GTPase activating protein 29)
- ROCK1 (Rho associated coiled-coil containing protein kinase 1)
- PGS1 (phosphatidylglycerophosphate synthase 1)
- PLCD1 (phospholipase C delta 1)
- AGK (acylglycerol kinase)
- VAV1 (vav guanine nucleotide exchange factor 1)
- PNPLA4 (patatin like domain 4, phospholipase and triacylglycerol lipase)
- RASGRP3 (RAS guanyl releasing protein 3)
- DGAT2 (diacylglycerol O-acyltransferase 2)
- DGKQ (diacylglycerol kinase theta)
- DGKG (diacylglycerol kinase gamma)
- PLPP3 (phospholipid phosphatase 3)
- DGKK (diacylglycerol kinase kappa)
- BRAF (B-Raf proto-oncogene, serine/threonine kinase)
- PRKCA (protein kinase C alpha)
- GMIP (GEM interacting protein)
- STAC2 (SH3 and cysteine rich domain 2)
- DAGLB (diacylglycerol lipase beta)
- PRKCB (protein kinase C beta)
- UNC13A (unc-13 homolog A)
- DGKA (diacylglycerol kinase alpha)
- LPL (lipoprotein lipase)
- SGMS1 (sphingomyelin synthase 1)
- PITPNM1 (phosphatidylinositol transfer protein membrane associated 1)
- PLCH2 (phospholipase C eta 2)
- PLCH1 (phospholipase C eta 1)
- PRKD1 (protein kinase D1)
- RASGRP1 (RAS guanyl releasing protein 1)
- PLCB3 (phospholipase C beta 3)
- RASSF1 (Ras association domain family member 1)
- RACGAP1 (Rac GTPase activating protein 1)
- DGKB (diacylglycerol kinase beta)
- ARAF (A-Raf proto-oncogene, serine/threonine kinase)
- AWAT2 (acyl-CoA wax alcohol acyltransferase 2)
- DGKI (diacylglycerol kinase iota)
- ARHGEF2 (Rho/Rac guanine nucleotide exchange factor 2)
- ARHGEF28 (Rho guanine nucleotide exchange factor 28)
- PLCB4 (phospholipase C beta 4)
- UNC13C (unc-13 homolog C)
- PLEKHM3 (pleckstrin homology domain containing M3)
- KSR2 (kinase suppressor of ras 2)
- LIPE (lipase E, hormone sensitive type)
- RASSF5 (Ras association domain family member 5)
- CHPT1 (choline phosphotransferase 1)
- MOGAT1 (monoacylglycerol O-acyltransferase 1)
- DEF8 (differentially expressed in FDCP 8 homolog)
- PLPP1 (phospholipid phosphatase 1)
- GAL3ST1 (galactose-3-O-sulfotransferase 1)
- PLCD3 (phospholipase C delta 3)
- DGKZ (diacylglycerol kinase zeta)
- MOGAT2 (monoacylglycerol O-acyltransferase 2)
- DGKE (diacylglycerol kinase epsilon)
- CDC42BPB (CDC42 binding protein kinase beta)
- MOGAT3 (monoacylglycerol O-acyltransferase 3)
- PLCB2 (phospholipase C beta 2)
- DGAT2L6 (diacylglycerol O-acyltransferase 2 like 6)
- PLCB1 (phospholipase C beta 1)
- PLCG2 (phospholipase C gamma 2)
- PRKCE (protein kinase C epsilon)
- CDIPT (CDP-diacylglycerol--inositol 3-phosphatidyltransferase)
- STAC (SH3 and cysteine rich domain)
- PDZD8 (PDZ domain containing 8)
- CEL (carboxyl ester lipase)
- RAF1 (Raf-1 proto-oncogene, serine/threonine kinase)
- PLCZ1 (phospholipase C zeta 1)
- ROCK2 (Rho associated coiled-coil containing protein kinase 2)
- PLEKHM1 (pleckstrin homology and RUN domain containing M1)
- PLPP2 (phospholipid phosphatase 2)
- PRKD3 (protein kinase D3)
- AKAP13 (A-kinase anchoring protein 13)
- CDS2 (CDP-diacylglycerol synthase 2)
- AWAT1 (acyl-CoA wax alcohol acyltransferase 1)
- ARHGAP45 (Rho GTPase activating protein 45)
- STAC3 (SH3 and cysteine rich domain 3)
- PNPLA2 (patatin like domain 2, triacylglycerol lipase)
- DAGLA (diacylglycerol lipase alpha)
- RASGRP2 (RAS guanyl releasing protein 2)
- PRKCQ (protein kinase C theta)
- DGAT1 (diacylglycerol O-acyltransferase 1)
- CIT (citron rho-interacting serine/threonine kinase)
- PLCG1 (phospholipase C gamma 1)
- SGMS2 (sphingomyelin synthase 2)
- PNPLA3 (patatin like domain 3, 1-acylglycerol-3-phosphate O-acyltransferase)
- SNTG1 (syntrophin gamma 1)
- MYO9A (myosin IXA)
- DGKD (diacylglycerol kinase delta)
- CHN2 (chimerin 2)
- PRKCZ (protein kinase C zeta)
- PLCE1 (phospholipase C epsilon 1)
- MYO9B (myosin IXB)
- PCYT1A (phosphate cytidylyltransferase 1A, choline)
- TNS2 (tensin 2)
- PLEKHM1P1 (pleckstrin homology and RUN domain containing M1 pseudogene 1)
- TRPC3 (transient receptor potential cation channel subfamily C member 3)
- DGKH (diacylglycerol kinase eta)
- RASGRP4 (RAS guanyl releasing protein 4)
- TRPC6 (transient receptor potential cation channel subfamily C member 6)
- PRKCH (protein kinase C eta)
- RAPGEF2 (Rap guanine nucleotide exchange factor 2)
- PRKCI (protein kinase C iota)
- VAV2 (vav guanine nucleotide exchange factor 2)
- PRKD2 (protein kinase D2)
- CDC42BPG (CDC42 binding protein kinase gamma)
- CHN1 (chimerin 1)
- PNLIPRP2 (pancreatic lipase related protein 2 (gene/pseudogene))

Gene set: DG(20:4(8Z,11Z,14Z,17Z)/18:1(11Z)/0:0)
Link: http://www.hmdb.ca/metabolites/HMDB07536
